Organism: Homo sapiens
Source: DGIdb

Targets (4):
- TP53 (tumor protein p53): DTC
- GAA (alpha glucosidase): DTC
- BAZ2B (bromodomain adjacent to zinc finger domain 2B): DTC
- KDM4A (lysine demethylase 4A): DTC

Compound: SJ000124275
